Relations of Homo sapiens NEFL in curated interaction databases, through Pathway Commons

NEFL interacts with ACTB (HPRD) [PMID 16049941]; AGA (IntAct) [PMID 32814053]; ANLN (BioGRID) [PMID 31586073]; ANXA8 (IntAct) [PMID 32814053]; APBB1 (HPRD) [PMID 16049941]; APP (IntAct/BioGRID/HPRD) [PMID 16049941, 25241761]; AR (BioGRID) [PMID 28611094]; ARFGAP3 (IntAct) [PMID 32814053]; ARHGAP23 (IntAct/BioGRID) [PMID 32203420]; ARHGAP24 (BioGRID) [PMID 36168627]; ARHGAP42 (BioGRID) [PMID 32203420]; ARHGEF19 (BioGRID) [PMID 32203420]; ARHGEF25 (BioGRID) [PMID 32203420]; ASB3 (IntAct) [PMID 32814053]; ATP6V1B2 (IntAct) [PMID 32814053]; BAG3 (IntAct) [PMID 32814053]; BAP1 (BioGRID) [PMID 35446349]; BCAR1 (BioGRID) [PMID 33001583]; BICD1 (IntAct/BioGRID) [PMID 28514442, 33961781]; BICD2 (IntAct/BioGRID) [PMID 28514442, 33961781]; BRD7 (BIND/IntAct/BioGRID/HPRD) [PMID 15383276]; C17orf49 (IntAct) [PMID 32814053]; C8orf48 (IntAct) [PMID 32814053]; CAMKK1 (IntAct) [PMID 32814053]; CCDC13 (IntAct/BioGRID) [PMID 32296183].
NEFL interacts with CCDC172 (IntAct/BioGRID) [PMID 26871637]; CCDC196 (IntAct) [PMID 32814053]; CCDC33 (BioGRID) [PMID 26871637]; CCDC8 (BioGRID) [PMID 24711643]; CCNC (BioGRID) [PMID 25416956]; CDC14A (IntAct/BioGRID) [PMID 27880917]; CDK5RAP2 (IntAct/HPRD) [PMID 16169070]; CDKL2 (IntAct/BioGRID) [PMID 32707033]; CEP57L1 (BioGRID) [PMID 26871637]; CEP63 (IntAct) [PMID 35709258]; CFAP100 (IntAct) [PMID 32814053]; CFAP184 (BioGRID) [PMID 33961781]; CFTR (IntAct) [PMID 36012204]; CHCHD1 (BioGRID) [PMID 32877691]; CHD3 (BIND/IntAct/BioGRID/HPRD) [PMID 15383276]; CHMP4B (BioGRID) [PMID 31586073]; CIT (BioGRID) [PMID 31586073]; CLEC11A (IntAct) [PMID 32814053]; COX15 (BioGRID) [PMID 32877691]; CRLF3 (IntAct) [PMID 32814053]; CRYAB (BioGRID/HPRD) [PMID 16049941, 26186194]; CRYBG1 (BioGRID) [PMID 33961781]; CRYZ (BioGRID) [PMID 32877691]; CYFIP1 (IntAct) [PMID 32814053]; DCAF8 (IntAct) [PMID 32814053].
NEFL interacts with DEPDC1B (IntAct/BioGRID) [PMID 32203420]; DES (IntAct/BioGRID) [PMID 26871637, 27107012, 32296183, 33961781]; DISC1 (IntAct) [PMID 31413325]; DNM1 (HPRD) [PMID 16049941]; DPP9 (IntAct/BioGRID) [PMID 28514442, 33961781]; DSCAM (IntAct) [PMID 35914814]; DYNLT1 (IntAct) [PMID 32814053]; ECT2 (BioGRID) [PMID 31586073]; ECT2L (IntAct/BioGRID) [PMID 32203420]; ELAPOR1 (IntAct) [PMID 32814053]; ENKD1 (BioGRID) [PMID 25416956]; EPS8L2 (IntAct) [PMID 32814053]; EYA3 (IntAct) [PMID 32814053]; EZH2 (BioGRID) [PMID 36517590]; FAHD1 (IntAct) [PMID 32814053]; FAM83H (IntAct/BioGRID) [PMID 28514442, 33961781]; FAM9A (IntAct) [PMID 32814053]; FANK1 (IntAct) [PMID 32814053]; FASTKD1 (IntAct) [PMID 32814053]; FGD4 (BioGRID) [PMID 32203420]; FOXO1 (BioGRID) [PMID 36964488]; FXR1 (IntAct/BioGRID) [PMID 21653829]; G2E3 (IntAct) [PMID 32814053]; GAN (BioGRID) [PMID 26460568]; GFAP (IntAct/BioGRID/HPRD) [PMID 16049941, 26871637, 32296183, 32814053, 33961781].
NEFL interacts with GFOD1 (IntAct) [PMID 32814053]; GMIP (BioGRID) [PMID 32203420]; GOLGA2 (IntAct/BioGRID) [PMID 26871637]; GORASP1 (IntAct/BioGRID) [PMID 26871637]; GRIN1 (HPRD) [PMID 9425014]; HAX1 (BioGRID) [PMID 32877691]; HGS (BioGRID) [PMID 26871637]; HOXB5 (BioGRID) [PMID 26186194]; HSP90AA1 (HPRD) [PMID 16049941]; HSPA8 (HPRD) [PMID 16049941]; HSPB3 (IntAct) [PMID 16169070]; HTT (IntAct/BioGRID) [PMID 25959826]; IDE (BioGRID) [PMID 33961781]; IGF2BP3 (BioGRID) [PMID 35031058]; IL16 (IntAct) [PMID 32814053]; ITSN1 (IntAct) [PMID 35914814]; KDM1A (BioGRID) [PMID 23455924]; KIAA0408 (IntAct) [PMID 32814053]; KIF14 (BioGRID) [PMID 31586073]; KIF20A (BioGRID) [PMID 31586073]; KIFC3 (IntAct/BioGRID) [PMID 25416956, 26871637]; KLC3 (IntAct/BioGRID) [PMID 26871637]; KRT13 (IntAct/BioGRID) [PMID 26871637]; KRT14 (BioGRID) [PMID 33961781]; KRT15 (IntAct/BioGRID) [PMID 25416956, 26871637].
NEFL interacts with KRT18 (IntAct/BioGRID) [PMID 26871637]; KRT19 (IntAct) [PMID 32814053]; KRT23 (BioGRID) [PMID 33961781]; KRT27 (BioGRID) [PMID 33961781]; KRT31 (BioGRID) [PMID 33961781]; KRT33B (IntAct) [PMID 32814053]; KRT7 (BioGRID) [PMID 33961781]; KRTAP8-1 (IntAct) [PMID 32814053]; LASP1 (IntAct) [PMID 32814053]; LRRK2 (IntAct) [PMID 31046837]; MAP2 (BioGRID) [PMID 1902666]; MAP3K5 (HPRD) [PMID 16049941]; MAP7 (BioGRID) [PMID 33961781]; MAPT (IntAct) [PMID 35063084]; MARCHF5 (BioGRID) [PMID 32877691]; MBIP (IntAct) [PMID 32814053]; MBP (HPRD) [PMID 16049941]; MCF2 (BioGRID) [PMID 32203420]; MCUB (BioGRID) [PMID 32877691]; MECP2 (IntAct) [PMID 32814053]; MLC1 (IntAct) [PMID 32814053]; MRPL4 (BioGRID) [PMID 26186194]; MSRB3 (IntAct) [PMID 32814053]; MTCH2 (BioGRID) [PMID 32877691]; MTMR2 (IntAct/HPRD) [PMID 12837694].
NEFL interacts with MTUS2 (BioGRID) [PMID 26871637]; MYO15B (BioGRID) [PMID 32296183]; MYO5A (HPRD) [PMID 12403814]; NDN (IntAct/BioGRID) [PMID 24722188, 26871637, 32814053]; NEBL (IntAct) [PMID 32814053]; NEFH (IntAct/BioGRID/HPRD) [PMID 9388258, 28514442, 33961781]; NEFM (IntAct/BioGRID) [PMID 28514442, 32296183, 33961781, 34079125]; NEIL3 (BioGRID) [PMID 35031058]; NEK6 (IntAct/BioGRID) [PMID 32296183]; NES (BioGRID) [PMID 33961781]; NGEF (BioGRID) [PMID 32203420]; NME7 (IntAct/BioGRID) [PMID 25416956, 32296183]; NSF (HPRD) [PMID 16049941]; NSMF (IntAct) [PMID 32814053]; NUFIP2 (IntAct) [PMID 32814053]; OBSL1 (BioGRID) [PMID 24711643]; OCIAD1 (BioGRID) [PMID 32877691]; OIP5 (IntAct) [PMID 32814053]; PAK5 (IntAct) [PMID 32814053]; PDE4DIP (BioGRID) [PMID 25416956]; PELO (IntAct) [PMID 32814053]; PGAM1 (HPRD) [PMID 16049941]; PGLYRP3 (IntAct) [PMID 32814053]; PHAF1 (BioGRID) [PMID 26186194]; PHLPP1 (IntAct) [PMID 23455924].
NEFL interacts with PIAS4 (BIND/IntAct/BioGRID/HPRD) [PMID 15383276]; PICK1 (IntAct) [PMID 31413325]; PKN1 (IntAct/BioGRID/HPRD) [PMID 8621664, 32296183]; POC5 (IntAct) [PMID 35709258]; PPIA (HPRD) [PMID 16049941]; PPP1CC (BioGRID) [PMID 17683050]; PPP1R16B (BioGRID) [PMID 25416956]; PPP1R18 (IntAct/BioGRID) [PMID 25416956]; PPTC7 (IntAct) [PMID 32814053]; PRC1 (BioGRID) [PMID 31586073]; PRKN (BioGRID) [PMID 24244333]; PRMT1 (BioGRID) [PMID 34728620]; PRMT6 (IntAct/BioGRID) [PMID 23455924]; PRNP (IntAct/BioGRID) [PMID 29791485]; PSG9 (BioGRID) [PMID 26186194]; PSMD14 (BioGRID) [PMID 30745168]; RABEP1 (IntAct/BioGRID) [PMID 28514442, 33961781]; RAI2 (IntAct) [PMID 32814053]; RAN (IntAct) [PMID 16169070]; RBM11 (IntAct) [PMID 35914814]; RBM14 (IntAct) [PMID 32814053]; RCOR3 (IntAct) [PMID 32814053]; RHOBTB2 (BioGRID) [PMID 31871319]; RHPN1 (IntAct) [PMID 32814053]; RMC1 (IntAct/BioGRID) [PMID 28514442, 33961781].
NEFL interacts with RSPRY1 (IntAct/BioGRID) [PMID 28514442, 33961781]; RYBP (IntAct) [PMID 32814053]; S100P (IntAct/BioGRID) [PMID 32814053, 33961781]; SAMM50 (BioGRID) [PMID 32877691]; SCHIP1 (IntAct) [PMID 20195357]; SEC16A (IntAct/BioGRID) [PMID 28514442]; SHANK3 (IntAct/BioGRID) [PMID 21653829]; SIRT7 (BioGRID) [PMID 22586326]; SKAP1 (BioGRID) [PMID 26186194]; SKIL (IntAct/BioGRID) [PMID 26871637, 32814053]; SLC25A46 (BioGRID) [PMID 32877691]; SLC25A51 (BioGRID) [PMID 32877691]; SMYD1 (IntAct/BioGRID) [PMID 32296183]; SNW1 (IntAct) [PMID 32814053]; SPAG8 (IntAct) [PMID 32814053]; SPG11 (IntAct); SPMIP4 (IntAct) [PMID 32814053]; SPTAN1 (BioGRID/HPRD) [PMID 1902666, 3121319, 16049941]; STXBP1 (HPRD) [PMID 16049941]; SURF1 (BioGRID) [PMID 32877691]; SUZ12 (BioGRID) [PMID 27634302]; SYNC (IntAct/BioGRID) [PMID 28514442, 32814053, 33961781]; SYT3 (IntAct) [PMID 32814053]; TADA2B (IntAct) [PMID 32814053]; TASOR2 (IntAct) [PMID 32814053].
NEFL interacts with TBCK (IntAct/BioGRID) [PMID 32707033]; TCP10L (IntAct) [PMID 32814053]; TDG (IntAct) [PMID 32814053]; TERF1 (IntAct/BioGRID) [PMID 21044950]; TEX11 (BioGRID) [PMID 25416956, 26871637]; TNF (IntAct) [PMID 20195357]; TNIK (IntAct) [PMID 31413325]; TNIP2 (BioGRID) [PMID 27609421]; TRIM55 (BioGRID) [PMID 31391242]; TRIM63 (BioGRID) [PMID 31391242]; TSC1 (BIND/BioGRID/HPRD) [PMID 12226091]; TTC23 (IntAct) [PMID 32814053]; TUBB (HPRD) [PMID 16049941]; TUBGCP4 (IntAct) [PMID 32814053]; TUT7 (IntAct) [PMID 32814053]; TXLNB (BioGRID) [PMID 25416956]; UCHL1 (HPRD) [PMID 16049941]; UNG (HPRD) [PMID 16049941]; USHBP1 (BioGRID) [PMID 26871637]; USP2 (IntAct/BioGRID) [PMID 25416956, 32296183]; VDAC2 (IntAct) [PMID 32814053]; VIM (BIND/IntAct/BioGRID/HPRD) [PMID 15383276, 27173435, 28514442, 31944090, 33961781, 34079125 and 1 more]; VSX2 (IntAct) [PMID 32814053]; YWHAG (IntAct/BioGRID/HPRD) [PMID 15324660]; YWHAZ (HPRD) [PMID 16049941].
NEFL interacts with ZBTB18 (IntAct) [PMID 35800763]; ZC2HC1C (IntAct) [PMID 32814053]; ZKSCAN8 (IntAct) [PMID 32814053]; ZNF180 (IntAct) [PMID 32814053]; ZNF302 (IntAct) [PMID 32814053]; ZNF436 (IntAct) [PMID 32814053]; ZNF488 (IntAct) [PMID 32814053]; ZNF57 (IntAct) [PMID 32814053]; ZNF572 (IntAct) [PMID 32814053]; ZNF641 (IntAct) [PMID 32814053]; ZNF829 (IntAct) [PMID 32814053]; ZSCAN9 (IntAct) [PMID 32814053].